NONHSAG004615
Homo sapiens, miEAA, NPInter mature

microRNAs (8):
hsa-miR-301b-3p, hsa-miR-130b-3p, hsa-miR-301a-3p, hsa-miR-140-3p, hsa-miR-454-3p, hsa-miR-4295, hsa-miR-130a-3p, hsa-miR-3666
